Organism: Caenorhabditis elegans
Source: Alliance of Genome Resources disease annotations
Evidence codes: IEA electronic annotation

Associated genes (2):
- mlh-1 (DNA mismatch repair protein S5 domain-containing protein): implicated via orthology, IEA based on MLH1 (Hsa)
- msh-2 (DNA mismatch repair proteins mutS family domain-containing protein): implicated via orthology, IEA based on MSH2 (Hsa)

Disease: Muir-Torre syndrome
A Lynch syndrome that is characterized by a propensity to develop cancers of the gastrointestinal tract, genitourinary tract, and skin that has material basis in mutations in DNA mismatch repair genes.
Identifier: DOID:0050465
Synonyms: CUTANEOUS SEBACEOUS NEOPLASMS AND KERATOACANTHOMAS, MULTIPLE, WITH GASTROINTESTINAL AND OTHER CARCINOMAS; MRTES; Muir-Torré syndrome
Parent terms: is a hereditary nonpolyposis colorectal cancer type 2; is a sebaceous gland neoplasm; is a Genetic Skin Diseases
